mucinous adenocarcinoma
Caenorhabditis elegans, Alliance of Genome Resources disease annotations

An adenocarcinoma that derives from epithelial cells originating in glandular tissue, which produce mucin.

Identifier: DOID:3030
Synonyms: Colloid Carcinoma; colloid carcinomas; Mucinous Adenocarcinomas; Mucinous Carcinoma; mucinous carcinomas; mucin-producing adenocarcinoma
Parent terms: is a adenocarcinoma; is a Cystic, Mucinous, and Serous Neoplasms
Child terms with annotated genes: cervical mucinous adenocarcinoma (1)
Evidence codes: IEA electronic annotation

Associated genes (3):
- cnp-2 (Calcineurin-interacting protein 2): implicated via orthology, IEA based on MUC1 (Hsa)
- Y46B2A.3 (Fibrinogen C-terminal domain-containing protein): implicated via orthology, IEA based on MUC1 (Hsa)
- zfh-2 (Zinc Finger and Homeobox;Zinc finger homeobox protein 4;Zinc finger protein): marker via orthology, IEA based on ZFHX3 (Hsa)

Further genes annotated to more specific terms (1):
par-4
